Organism: Homo sapiens
Source: miEAA, miRPathDB GO Molecular function mature

microRNAs (1):
- hsa-miR-6821-5p

microRNA set: spectrin binding
